# blue light signaling pathway (GO:0009785)

Organism: Homo sapiens
Source: miEAA, GO Annotations indirect mature

microRNAs (110):
hsa-let-7a-5p, hsa-let-7b-5p, hsa-let-7c-5p, hsa-let-7d-5p, hsa-let-7e-5p, hsa-let-7f-5p, hsa-let-7g-5p, hsa-let-7i-5p, hsa-miR-103b, hsa-miR-106b-5p, hsa-miR-10a-5p, hsa-miR-10b-5p, hsa-miR-1193, hsa-miR-1207-3p, hsa-miR-1233-5p, hsa-miR-1252-5p, hsa-miR-1273h-5p, hsa-miR-130b-3p, hsa-miR-130b-5p, hsa-miR-140-3p, hsa-miR-149-3p, hsa-miR-17-5p, hsa-miR-186-3p, hsa-miR-18a-3p, hsa-miR-20a-5p,
hsa-miR-20b-5p, hsa-miR-216b-3p, hsa-miR-2276-5p, hsa-miR-2277-3p, hsa-miR-24-3p, hsa-miR-2467-5p, hsa-miR-30b-3p, hsa-miR-3130-3p, hsa-miR-3136-3p, hsa-miR-3188, hsa-miR-324-5p, hsa-miR-33a-5p, hsa-miR-340-5p, hsa-miR-3612, hsa-miR-3689a-3p, hsa-miR-3689b-3p, hsa-miR-3689c, hsa-miR-370-5p, hsa-miR-3927-3p, hsa-miR-3939, hsa-miR-3974, hsa-miR-3975, hsa-miR-4263, hsa-miR-4284, hsa-miR-4320,
hsa-miR-4458, hsa-miR-4474-3p, hsa-miR-4496, hsa-miR-449b-3p, hsa-miR-4500, hsa-miR-4533, hsa-miR-4643, hsa-miR-4649-3p, hsa-miR-4650-3p, hsa-miR-4684-5p, hsa-miR-4728-5p, hsa-miR-4735-5p, hsa-miR-4747-5p, hsa-miR-4753-5p, hsa-miR-4793-3p, hsa-miR-485-5p, hsa-miR-504-5p, hsa-miR-5089-5p, hsa-miR-513a-5p, hsa-miR-5196-5p, hsa-miR-519d-3p, hsa-miR-532-3p, hsa-miR-5582-5p, hsa-miR-576-5p, hsa-miR-580-5p,
hsa-miR-603, hsa-miR-6069, hsa-miR-6077, hsa-miR-6124, hsa-miR-6134, hsa-miR-619-5p, hsa-miR-642a-5p, hsa-miR-650, hsa-miR-6506-5p, hsa-miR-651-3p, hsa-miR-6730-5p, hsa-miR-6734-3p, hsa-miR-6752-3p, hsa-miR-6768-3p, hsa-miR-6778-5p, hsa-miR-6779-5p, hsa-miR-6780a-5p, hsa-miR-6785-5p, hsa-miR-6799-5p, hsa-miR-6812-3p, hsa-miR-6825-5p, hsa-miR-6831-5p, hsa-miR-6883-5p, hsa-miR-6884-5p, hsa-miR-6886-3p,
hsa-miR-6892-3p, hsa-miR-7106-5p, hsa-miR-7108-5p, hsa-miR-7155-3p, hsa-miR-8057, hsa-miR-8064, hsa-miR-8485, hsa-miR-93-5p, hsa-miR-938, hsa-miR-98-5p
